# mc2V

Organism: Caenorhabditis elegans
Source: Alliance of Genome Resources curated wild-type expression

Pharyngeal marginal cell

Genes expressed here (1):
- glna-1 (glutaminase): (Nematoda Life Stage, in situ reporter) PMID:11997343

Identifier: WBbt:0004296
Parent terms: is a mc2
